Gene list: Human rhinovirus A45 2A
Species: Homo sapiens
Database: Enrichr library Virus-Host PPI P-HIPSTer 2020
Set type: human proteins that interact, or are predicted to interact, with a virus or viral protein
Resource: http://phipster.org/

Genes (9):
ARHGEF4 ATM BRCA1 GRB2 SRC STAT1 STAT3 TERF1 TERF2
